CTD Gene-Disease Associations
Organism: Homo sapiens
Source: Harmonizome
Disease-gene interactions from manually curated literature

Arthrogryposis renal dysfunction cholestasis syndrome: VIPAS39, VPS33B
Adams-Stokes Syndrome: BCL2, CASP3, BAX
Drug Metabolism, Poor, CYP2C19-Related: CYP2C19
Low Molecular Weight Proteinuria with Hypercalciuria and Nephrocalcinosis: CLCN5
Febrile Convulsions, Familial, 10: FEB10
X-linked sideroblastic anemia: ALAS2
  OMIM mapping confirmed by DO. [LS]. (Human Disease Ontology, DOID_0060063)
Dystonia 17, Torsion, Autosomal Recessive: DYT17
ABCD syndrome: EDNRB
  An autosomal recessive disease that is characterized by albinism, black lock, cell migration disorder of the neurocytes of the gut and sensorineural deafness and has_material_basis_in a mutation in the endothelin B receptor gene (EDNRB). (Human Disease Ontology, DOID_0050600)
Epidermolysis bullosa dystrophica, Pasini type: COL7A1
Short Stature, Idiopathic, X-Linked: SHOX
Fibrous Dysplasia, Polyostotic: GNAS
Inflammatory Bowel Disease 10: ATG16L1
17-Hydroxysteroid Dehydrogenase Deficiency: HSD17B3
GLAUCOMA 3, PRIMARY CONGENITAL, C: GLC3C
Anemia, Hypoplastic, Congenital: CAD, UMPS
Mental Retardation, X-Linked, Syndromic, Jarid1c-Related: KDM5C
Hair Diseases: SHOC2, ARG1, EIF2AK4
MUSCULAR DYSTROPHY-DYSTROGLYCANOPATHY (CONGENITAL WITH BRAIN AND EYE ANOMALIES), TYPE A, 4: FKTN
Microcephaly with Mental Retardation and Digital Anomalies: RBBP8
Spastic Paraplegia 44, Autosomal Recessive: GJC2
ASTHMA-RELATED TRAITS, SUSCEPTIBILITY TO, 5: IRAK3
Cerebral Palsy, Ataxic, Autosomal Recessive: CPAT1
Deafness, Autosomal Dominant 52: POU4F3
BISPHOSPHOGLYCERATE MUTASE DEFICIENCY: BPGM
Long Qt Syndrome 12: SNTA1
Hereditary Breast and Ovarian Cancer Syndrome: BRCA1, BRCA2
Limb-mammary syndrome: TP63
NEUROPATHY, HEREDITARY SENSORY AND AUTONOMIC, TYPE IC: SPTLC2
Proopiomelanocortin Deficiency: POMC
Ulnar-mammary syndrome: TBX3
